MTHFS (Homo sapiens): relations recorded in curated interaction databases

MTHFS interacts with ACTA2 (BioGRID) [PMID 33961781]; ARL6IP1 (HPRD) [PMID 10508919]; ARL6IP4 (HPRD) [PMID 10508919]; ARL6IP5 (HPRD) [PMID 10508919]; ARL6IP6 (HPRD) [PMID 10508919]; ATL2 (HPRD) [PMID 10508919]; HNF4A (BIND) [PMID 14988562]; MYC (BioGRID) [PMID 29467282]; NDUFS3 (BioGRID) [PMID 27499296]; PLCL2 (IntAct/BioGRID) [PMID 28514442, 33961781]; RGS4 (BioGRID) [PMID 33961781]; RNF43 (BioGRID) [PMID 34702444]; SEC61B (HPRD) [PMID 10508919]; SFPQ (IntAct/BioGRID) [PMID 30021884]; TAF1 (BIND) [PMID 12808131]; TPT1 (BioGRID) [PMID 28846114]; TSC22D4 (IntAct/BioGRID/HPRD) [PMID 16189514]; ZRANB1 (BioGRID) [PMID 35944360].